Organism: Rattus norvegicus
Source: miEAA, GO Annotations indirect mature

microRNAs (2):
rno-miR-132-3p rno-miR-139-5p

microRNA set: rhythmic process (GO:0048511)
